Organism: Drosophila melanogaster
Source: FlyBase phenotype annotations (phenotypic class, or the anatomical structure affected)

Genes whose perturbation gives this phenotype (3):
- caps (capricious): caps<65.2> PMID:9641918; caps<124.2> PMID:9641918
- eve (even skipped): eve<1> PMID:10027288
- Ubx (Ultrabithorax): Ubx<bxd-100>; Ubx<pbx-1>; Ubx<bxd-125>; 1 more

Phenotype: abdominal anterior fascicle
